Organism: Mus musculus
Source: Gene Ontology annotations
Aspect: molecular function
Evidence codes: ISO sequence orthology

Genes annotated directly (1):
- Adrb2: enables, ISO

GO term: B2 bradykinin receptor binding
Binding to a B2 bradykinin receptor.
Identifier: GO:0031713
Parent terms: is a bradykinin receptor binding
